Organism: Homo sapiens
Source: GTRD 20.06 (part 11 of 14)
Method: at least one ChIP-seq meta-cluster of the factor in the promoter, -1000 to +100 bp from the transcription start site

Bound genes, continued:
MIR5700, MIR5702, MIR5708, MIR572, MIR574, MIR5787, MIR583, MIR584, MIR586, MIR587, MIR589, MIR593, MIR595, MIR596, MIR599, MIR600HG, MIR601, MIR602, MIR604, MIR605, MIR6068, MIR6069, MIR6070, MIR6072, MIR6075,
MIR6077, MIR6078, MIR6079, MIR6081, MIR6085, MIR6089, MIR609, MIR6090, MIR610, MIR6126, MIR6127, MIR6129, MIR615, MIR616, MIR6165, MIR618, MIR620, MIR621, MIR623, MIR625, MIR626, MIR629, MIR633, MIR634, MIR638,
MIR641, MIR642A, MIR645, MIR647, MIR6499, MIR6500, MIR6504, MIR6507, MIR6509, MIR6512, MIR6515, MIR654, MIR656, MIR659, MIR661, MIR662, MIR665, MIR668, MIR6715A, MIR6715B, MIR6719, MIR6720, MIR6722, MIR6726, MIR6728,
MIR6729, MIR6730, MIR6731, MIR6735, MIR6737, MIR6738, MIR6745, MIR6746, MIR6749, MIR6750, MIR6752, MIR6753, MIR6754, MIR6757, MIR676, MIR6760, MIR6762, MIR6763, MIR6765, MIR6766, MIR6768, MIR6769A, MIR6771, MIR6772, MIR6774,
MIR6775, MIR6777, MIR6779, MIR6780A, MIR6780B, MIR6781, MIR6782, MIR6783, MIR6784, MIR6786, MIR6790, MIR6792, MIR6793, MIR6794, MIR6795, MIR6797, MIR6801, MIR6802, MIR6803, MIR6804, MIR6807, MIR6810, MIR6811, MIR6813, MIR6815,
MIR6816, MIR6818, MIR6819, MIR6821, MIR6823, MIR6825, MIR6826, MIR6827, MIR6829, MIR6830, MIR6832, MIR6833, MIR6835, MIR6846, MIR6853, MIR6855, MIR6856, MIR6858, MIR6859-1, MIR6860, MIR6864, MIR6865, MIR6867, MIR6871, MIR6877,
MIR6879, MIR6881, MIR6882, MIR6885, MIR6888, MIR6889, MIR6892, MIR6893, MIR7-2, MIR7-3, MIR7-3HG, MIR7106, MIR7111, MIR7151, MIR7152, MIR7153, MIR7155, MIR7156, MIR7157, MIR744, MIR759, MIR760, MIR762, MIR762HG, MIR769,
MIR770, MIR7843, MIR7845, MIR7848, MIR7849, MIR7850, MIR7852, MIR7856, MIR7974, MIR7976, MIR8054, MIR8058, MIR8059, MIR8061, MIR8064, MIR8068, MIR8071-1, MIR8073, MIR8074, MIR8076, MIR8077, MIR8078, MIR8079, MIR8083, MIR8485,
MIR873, MIR874, MIR875, MIR877, MIR885, MIR889, MIR892C, MIR9-1, MIR9-1HG, MIR9-3HG, MIR933, MIR938, MIR942, MIR95, MIR9500, MIR96, MIR99AHG, MIR99B, MIRLET7A1, MIRLET7A1HG, MIRLET7D, MIRLET7E, MIRLET7F1, MIRLET7I, MIRLET7IHG,
MIS12, MIS18A, MIS18BP1, MISFA, MISO1, MISP, MISP3, MITD1, MITF, MIX23, MIXL1, MKI67, MKKS, MKLN1, MKLN1-AS, MKNK1, MKNK2, MKRN1, MKRN2, MKRN2OS, MKRN3, MKRN4P, MKS1, MKX, MLC1,
MLEC, MLECP1, MLF1, MLF1-DT, MLF2, MLH1, MLH3, MLIP-IT1, MLKL, MLLT1, MLLT10, MLLT10P2, MLLT11, MLLT3, MLLT6, MLNR, MLPH, MLST8, MLX, MLXIP, MLXIPL, MLYCD, MMAB, MMACHC, MMACHCP1,
MMADHC, MMADHC-DT, MMD, MMD2, MME, MMEL1, MMEL1-AS1, MMGT1, MMP1, MMP10, MMP11, MMP14, MMP15, MMP16, MMP17, MMP19, MMP2, MMP20, MMP23B, MMP24, MMP24OS, MMP25, MMP26, MMP28, MMP7,
MMP8, MMP9, MMRN1, MMRN2, MMS19, MMS22L, MMUT, MN1, MNAT1, MND1, MNDA, MNMIP1, MNS1, MNT, MNX1, MNX1-AS2, MOAP1, MOB1A, MOB1B, MOB2, MOB3A, MOB3B, MOB3C, MOB4, MOBP,
MOCOS, MOCS1, MOCS2, MOCS2-DT, MOCS3, MOGAT1, MOGAT2, MOGAT3, MOGS, MOK, MON1A, MON1B, MON2, MON2-AS1, MORC1, MORC2, MORC2-AS1, MORC3, MORC4, MORF4L1, MORF4L2, MORN1, MORN2, MORN3, MORN4,
MORN5, MOS, MOSMO, MOSPD1, MOSPD2, MOSPD3, MOV10, MOV10L1, MOXD1, MPC1, MPC2, MPDU1, MPDU1-AS1, MPDZ, MPEG1, MPG, MPHOSPH10, MPHOSPH10P1, MPHOSPH6, MPHOSPH8, MPHOSPH9, MPI, MPIG6B, MPL, MPLKIP,
MPND, MPO, MPP1, MPP2, MPP3, MPP4, MPP7, MPPE1, MPPE1P2, MPPED1, MPPED2, MPRIP, MPST, MPV17, MPV17L, MPV17L2, MPZ, MPZL1, MPZL2, MPZL3, MR1, MRAP, MRAP2, MRAS, MRC1,
MRC2, MRE11, MREG, MREGP1, MRFAP1, MRFAP1L1, MRFAP1L2, MRGBP, MRGPRD, MRGPRE, MRGPRF, MRGPRF-AS1, MRGPRG, MRGPRG-AS1, MRGPRX1, MRGPRX12P, MRGPRX2, MRGPRX3, MRGPRX8P, MRI1, MRM1, MRM2, MRM3, MRM3P1, MRM3P2,
MRNIP, MRNIP-DT, MRO, MROCKI, MROH1, MROH2A, MROH3P, MROH5, MROH6, MROH7, MROH8, MRPL1, MRPL10, MRPL11, MRPL12, MRPL13, MRPL14, MRPL15, MRPL16, MRPL17, MRPL18, MRPL19, MRPL2, MRPL20, MRPL20-AS1,
MRPL21, MRPL22, MRPL22P1, MRPL24, MRPL27, MRPL28, MRPL2P1, MRPL3, MRPL30, MRPL32, MRPL33, MRPL34, MRPL35, MRPL35P2, MRPL36, MRPL37, MRPL38, MRPL39, MRPL4, MRPL40, MRPL41, MRPL42, MRPL42P6, MRPL43, MRPL44,
MRPL45, MRPL46, MRPL47, MRPL48, MRPL49, MRPL50, MRPL51, MRPL52, MRPL53, MRPL54, MRPL55, MRPL57, MRPL57P3, MRPL58, MRPL9, MRPS10, MRPS10P2, MRPS11, MRPS12, MRPS14, MRPS15, MRPS15P1, MRPS16, MRPS17, MRPS18A,
MRPS18B, MRPS18C, MRPS2, MRPS21, MRPS21P5, MRPS21P7, MRPS21P8, MRPS22, MRPS23, MRPS24, MRPS25, MRPS26, MRPS27, MRPS28, MRPS30, MRPS30-DT, MRPS31, MRPS31P5, MRPS33, MRPS34, MRPS35, MRPS5, MRPS6, MRPS6P1, MRPS7,
MRPS9, MRPS9-AS1, MRRF, MRS2, MRTFA, MRTFA-AS1, MRTFB, MRTO4, MS4A1, MS4A13, MS4A14, MS4A15, MS4A3, MS4A4A, MS4A4E, MS4A5, MS4A6A, MS4A6E, MS4A7, MSANTD1, MSANTD2, MSANTD2-AS1, MSANTD2P1, MSANTD3, MSANTD3-TMEFF1,
MSANTD4, MSC, MSC-AS1, MSGN1, MSH2, MSH3, MSH4, MSH5, MSH5-SAPCD1, MSH6, MSI1, MSI2, MSL1, MSL2, MSL3, MSL3P1, MSLN, MSLNL, MSMO1, MSMP, MSN, MSR1, MSRA, MSRB1, MSRB2,
MSRB3, MSS51, MST1, MST1L, MST1R, MSTO1, MSX1, MSX2, MT-ATP6, MT-ATP8, MT-CO1, MT-CO2, MT-CO3, MT-CYB, MT-ND1, MT-ND2, MT-ND3, MT-ND4, MT-ND4L, MT-ND5, MT-ND6, MT-RNR1, MT-RNR2, MT-TA, MT-TC,
MT-TD, MT-TE, MT-TF, MT-TG, MT-TH, MT-TI, MT-TK, MT-TL1, MT-TL2, MT-TM, MT-TN, MT-TP, MT-TQ, MT-TR, MT-TS1, MT-TS2, MT-TT, MT-TV, MT-TW, MT-TY, MT1A, MT1B, MT1E, MT1F, MT1G,
MT1HL1, MT1IP, MT1JP, MT1M, MT1P3, MT1X, MT2A, MT3, MT4, MTA1, MTA1-DT, MTA2, MTA3, MTA3P1, MTAP, MTARC1, MTARC2, MTATP6P17, MTATP6P26, MTBP, MTCH1, MTCH2, MTCH2P2, MTCL1, MTCL2,
MTCL3, MTCO1P12, MTCO1P20, MTCO1P3, MTCO1P47, MTCO1P49, MTCO1P5, MTCO2P12, MTCO2P17, MTCO2P2, MTCO2P20, MTCO2P21, MTCO2P25, MTCO2P32, MTCO2P34, MTCO2P4, MTCO2P5, MTCO3P12, MTCO3P2, MTCO3P23, MTCO3P38, MTCO3P43, MTCO3P44, MTCO3P47, MTCP1,
MTCYBP14, MTCYBP21, MTCYBP35, MTCYBP36, MTCYBP42, MTCYBP5, MTCYBP6, MTDH, MTDHP1, MTDHP2, MTDHP3, MTDHP4, MTDHP5, MTERF1, MTERF2, MTERF3, MTERF4, MTF1, MTF2, MTFMT, MTFP1, MTFR1, MTFR1L, MTFR2, MTG1,
MTG2, MTHFD1, MTHFD1L, MTHFD2, MTHFD2L, MTHFD2P1, MTHFD2P3, MTHFD2P7, MTHFR, MTHFS, MTHFSD, MTIF2, MTIF3, MTLN, MTM1, MTMR1, MTMR10, MTMR11, MTMR12, MTMR14, MTMR2, MTMR3, MTMR4, MTMR6, MTMR7,
MTMR8, MTMR9, MTMR9-AS1, MTMR9LP, MTNAP1, MTNAP1P1, MTND1P15, MTND1P20, MTND2P28, MTND2P29, MTND2P30, MTND2P40, MTND2P7, MTND3P1, MTND3P12, MTND3P24, MTND3P9, MTND4LP12, MTND4LP16, MTND4LP23, MTND4LP26, MTND4LP31, MTND4P18, MTND4P22, MTND4P24,
MTND4P27, MTND4P29, MTND4P6, MTND4P9, MTND5P1, MTND5P11, MTND5P17, MTND5P19, MTND5P31, MTND5P34, MTND6P20, MTND6P25, MTND6P3, MTND6P4, MTNR1B, MTO1, MTOR, MTPAP, MTPN, MTR, MTRES1, MTREX, MTRF1, MTRF1L, MTRF1LP1,
MTRFR, MTRR, MTSS1, MTSS2, MTTP, MTURN, MTUS1, MTUS1-DT, MTUS2, MTX1, MTX2, MTX3, MUC1, MUC12, MUC12-AS1, MUC13, MUC16, MUC17, MUC19, MUC20, MUC3A, MUC4, MUC5AC, MUC5B, MUC6,
MUC7, MUCL1, MUCL3, MUL1, MUS81, MUSTN1, MUTYH, MVB12A, MVB12B, MVD, MVK, MVP, MX1, MX2, MXD1, MXD3, MXD4, MXI1, MXRA5, MXRA7, MXRA8, MYADM, MYADML, MYADML2, MYB,
MYBBP1A, MYBL1, MYBL2, MYBPC1, MYBPC2, MYBPH, MYBPHL, MYC, MYCBP, MYCBP2, MYCBP2-AS1, MYCBPAP, MYCL, MYCN, MYCNOS, MYCT1, MYD88, MYDGF, MYEF2, MYEOV, MYG1, MYG1-AS1, MYH10, MYH11, MYH14,
MYH16, MYH2, MYH3, MYH7, MYH7B, MYH9, MYH9-DT, MYHAS, MYL10, MYL11, MYL12-AS1, MYL12A, MYL12B, MYL2, MYL3, MYL4, MYL5, MYL6, MYL6B, MYL6B-AS1, MYL7, MYL9, MYLIP, MYLK, MYLK2,
MYLK3, MYLK4, MYMK, MYMX, MYNN, MYO10, MYO15A, MYO15B, MYO16, MYO18A, MYO18B, MYO19, MYO1A, MYO1B, MYO1B-AS1, MYO1C, MYO1D, MYO1E, MYO1F, MYO1G, MYO1H, MYO3A, MYO3B-AS1, MYO5A, MYO5B,
MYO5C, MYO6, MYO7A, MYO7B, MYO9A, MYO9A-AS1, MYO9B, MYOCD, MYOCOS, MYOF, MYOG, MYOM1, MYOM2, MYOM3, MYORG, MYOT, MYOZ1, MYOZ2, MYOZ3, MYPN, MYPOP, MYRF, MYRF-AS1, MYRFL, MYRIP,
MYSM1, MYT1L, MYZAP, MZB1, MZF1, MZT1, MZT2A, MZT2B, N4BP1, N4BP2, N4BP2L1, N4BP2L2, N4BP3, NAA10, NAA15, NAA16, NAA20, NAA25, NAA30, NAA35, NAA38, NAA40, NAA50, NAA50P2, NAA60,
NAA80, NAAA, NAALAD2, NAALADL1, NAALADL2, NAB1, NAB1P1, NAB2, NABP1, NABP2, NACA, NACA2, NACA3P, NACA4P, NACAD, NACAP2, NACAP5, NACAP6, NACAP8, NACC1, NACC2, NADK, NADK2, NADK2-AS1, NADSYN1,
NAE1, NAF1, NAGA, NAGK, NAGLU, NAGPA, NAGPA-AS1, NAGS, NAIF1, NAIP, NALCN, NALCN-AS1, NALF1, NALT1, NAMPT, NAMPT-AS1, NAMPTP1, NAMPTP3, NANOGNB, NANOGP3, NANOS1, NANOS2, NANOS3, NANP, NANS,
NAP1L1, NAP1L1P1, NAP1L1P3, NAP1L2, NAP1L3, NAP1L4, NAP1L5, NAP1L6P, NAPA, NAPB, NAPEPLD, NAPG, NAPRT, NAPSA, NAPSB, NARF, NARF-AS2, NARS1, NARS1P2, NARS2, NARS2-AS1, NASP, NAT1, NAT10, NAT14,
NAT16, NAT8, NAT9, NATD1, NAV1, NAV2, NAV2-AS3, NAV2-AS5, NAV3, NAXD, NAXD-AS1, NAXE, NAXEP1, NBAS, NBDY, NBEA, NBEAL1, NBEAL2, NBEAP4, NBN, NBPF1, NBPF11, NBPF12, NBPF14, NBPF15,
NBPF19, NBPF21P, NBPF25P, NBPF26, NBPF3, NBPF9, NBR1, NBR2, NCALD, NCAM1, NCAM1-AS2, NCAM2, NCAN, NCAPD2, NCAPD3, NCAPG, NCAPG2, NCAPH, NCAPH2, NCBP1, NCBP2, NCBP2-AS1, NCBP2AS2, NCBP2L, NCBP3,
NCCRP1, NCDN, NCEH1, NCF1, NCF2, NCF4, NCF4-AS1, NCK1, NCK1-DT, NCK2, NCKAP1, NCKAP1L, NCKAP5, NCKAP5-AS2, NCKAP5L, NCKIPSD, NCLN, NCMAP, NCOA1, NCOA2, NCOA3, NCOA4, NCOA5, NCOA5LP, NCOA6,
NCOA7, NCOR1, NCOR2, NCR1, NCR2, NCR3, NCR3LG1, NCS1, NCSTN, NDC1, NDC80, NDE1, NDE1P2, NDEL1, NDFIP1, NDFIP2, NDFIP2-AS1, NDN, NDNF, NDOR1, NDP-AS1, NDRG1, NDRG2, NDRG3, NDRG4,
NDST1, NDST2, NDST3, NDST4, NDUFA1, NDUFA10, NDUFA11, NDUFA12, NDUFA13, NDUFA2, NDUFA3, NDUFA3P2, NDUFA5, NDUFA6, NDUFA6-DT, NDUFA7, NDUFA8, NDUFA9, NDUFAB1, NDUFAB1P1, NDUFAF1, NDUFAF2, NDUFAF3, NDUFAF4, NDUFAF5,
NDUFAF6, NDUFAF7, NDUFAF8, NDUFB1, NDUFB10, NDUFB11, NDUFB2, NDUFB2-AS1, NDUFB2P1, NDUFB3, NDUFB4, NDUFB4P8, NDUFB5, NDUFB6, NDUFB7, NDUFB8, NDUFB8P1, NDUFB9, NDUFB9P3, NDUFC1, NDUFC2, NDUFC2-KCTD14, NDUFS1, NDUFS2, NDUFS3,
NDUFS4, NDUFS5, NDUFS5P6, NDUFS6, NDUFS7, NDUFS8, NDUFV1, NDUFV1-DT, NDUFV2, NDUFV2-AS1, NDUFV2P1, NDUFV3, NEAT1, NEB, NEBL, NECAB1, NECAB2, NECAB3, NECAP1, NECAP2, NECTIN1, NECTIN1-AS1, NECTIN2, NECTIN2P1, NECTIN3,
NECTIN4, NEDD1, NEDD4, NEDD4L, NEDD8, NEDD8-MDP1, NEDD9, NEFH, NEFHP1, NEFHP2, NEFL, NEFM, NEGR1, NEGR1-IT1, NEIL1, NEIL2, NEIL3, NEK1, NEK10, NEK11, NEK2, NEK2-DT, NEK3, NEK4, NEK4P2,
NEK5, NEK6, NEK7, NEK8, NEK9, NELFA, NELFB, NELFCD, NELFE, NELL1, NELL2, NEMF, NEMP1, NEMP2, NEMP2-DT, NENF, NENFP3, NEO1, NEPRO-AS1, NES, NET1, NETO1, NETO2, NEU1, NEU2,
NEU3, NEU4, NEUID, NEURL1, NEURL1-AS1, NEURL1B, NEURL2, NEURL3, NEURL4, NEUROD1, NEUROD2, NEUROD4, NEUROD6, NEUROG1, NEUROG2, NEUROG2-AS1, NEUROG3, NEXMIF, NEXN, NF1, NF2, NFAM1, NFASC, NFAT5, NFATC1,
NFATC2, NFATC2IP, NFATC3, NFATC4, NFE2, NFE2L1, NFE2L1-DT, NFE2L2, NFE2L3, NFE4, NFIA, NFIA-AS1, NFIA-AS2, NFIB, NFIB-AS1, NFIC, NFIL3, NFIX, NFKB1, NFKB2, NFKBIA, NFKBIB, NFKBID, NFKBIE, NFKBIL1,
NFKBIZ, NFRKB, NFS1, NFU1, NFX1, NFXL1, NFYA, NFYB, NFYC, NGDN, NGEF, NGF, NGF-AS1, NGFR, NGFR-AS1, NGLY1, NGRN, NHEJ1, NHERF1, NHERF2, NHLH1, NHLH2, NHLRC1, NHLRC2, NHLRC3,
NHLRC4, NHP2, NHS, NHSL1, NHSL2, NHSL3, NIBAN1, NIBAN2, NIBAN3, NICN1, NICOL1, NID1, NID2, NIF3L1, NIFK, NIFK-AS1, NIFKP1, NIFKP2, NIFKP4, NIFKP5, NIFKP8, NIM1K, NIN, NINJ1, NINJ2,
NINJ2-AS1, NINL, NIP7, NIPA1, NIPA2, NIPAL1, NIPAL2, NIPAL3, NIPAL4, NIPBL, NIPSNAP1, NIPSNAP2, NIPSNAP3A, NIPSNAP3B, NISCH, NIT1, NIT2, NKAIN1, NKAIN2, NKAIN3, NKAIN4, NKAP, NKAPD1, NKAPL, NKAPP1,
NKD1, NKD2, NKG7, NKILA, NKIRAS1, NKIRAS2, NKPD1, NKRF, NKTR, NKX1-2, NKX2-1, NKX2-2, NKX2-3, NKX2-5, NKX2-6, NKX3-1, NKX3-2, NKX6-1, NKX6-2, NKX6-3, NLE1, NLGN1, NLGN2, NLGN3, NLGN4X,
NLGN4Y, NLK, NLN, NLRC3, NLRC4, NLRC5, NLRP1, NLRP10, NLRP12, NLRP14, NLRP2, NLRP3, NLRP4, NLRP6, NLRP7, NLRX1, NMB, NMBR, NMD3, NME1, NME1-NME2, NME2, NME3, NME4, NME5,
NME6, NME7, NME8, NME9, NMI, NMNAT1, NMNAT2, NMNAT3, NMRAL1, NMRAL2P, NMRK1, NMRK2, NMT1, NMT2, NMU, NMUR1, NMUR2, NNAT, NNMT, NNT, NOA1, NOAZFP, NOB1, NOC2L, NOC2LP1,
NOC3L, NOC4L, NOCT, NOD1, NOD2, NODAL, NOG, NOL10, NOL11, NOL11P1, NOL12, NOL3, NOL4, NOL4L, NOL4L-AS1, NOL4L-DT, NOL6, NOL7, NOL8, NOL8P1, NOL9, NOLC1, NOM1, NOMO2, NOMO3,
NONO, NOP10, NOP14, NOP16, NOP2, NOP35P1, NOP53, NOP53-AS1, NOP56, NOP58, NOP9, NOPCHAP1, NORAD, NOS1, NOS1AP, NOS2P1, NOS2P4, NOS3, NOSIP, NOSTRIN, NOTCH1, NOTCH2, NOTCH2NLA, NOTCH2P1, NOTCH3,
NOTCH4, NOTO, NOTUM, NOVA1, NOVA1-DT, NOVA2, NOX1, NOX4, NOX5, NOXA1, NOXO1, NPAP1, NPAP1P4, NPAS1, NPAS2, NPAS3, NPAS4, NPAT, NPB, NPBWR1, NPBWR2, NPC1, NPC1L1, NPC2, NPDC1,
NPEPPS, NPEPPSP1, NPFFR1, NPFFR2, NPHP1, NPHP3, NPHP3-ACAD11, NPHP3-AS1, NPHP4, NPHS1, NPHS2, NPIPB2, NPL, NPLOC4, NPM1, NPM1P17, NPM1P39, NPM1P40, NPM2, NPM3, NPNT, NPPA, NPPA-AS1, NPPB, NPPC,
NPR1, NPR2, NPR3, NPRL2, NPRL3, NPSR1, NPSR1-AS1, NPTN, NPTN-IT1, NPTX1, NPTX2, NPTXR, NPW, NPY, NPY1R, NPY2R, NPY5R, NPY6R, NQO1, NQO1-AS1, NQO1-DT, NQO2, NQO2-AS1, NR0B1, NR1D1,
NR1D2, NR1H2, NR1H3, NR1H4, NR1H5P, NR1I2, NR1I3, NR2C1, NR2C2, NR2C2AP, NR2E1, NR2E3, NR2F1, NR2F1-AS1, NR2F2, NR2F2-AS1, NR2F6, NR3C1, NR3C2, NR4A1, NR4A1AS, NR4A2, NR4A3, NR5A1, NR5A2,
NR6A1, NRAD1, NRAL, NRAP, NRARP, NRAS, NRAV, NRBF2, NRBP1, NRBP2, NRCAM, NRDC, NRDE2, NREP, NREPP1, NREPP2, NRF1, NRG1, NRG2, NRG3, NRG4, NRGN, NRIP1, NRIP2, NRIP3,
NRIP3-DT, NRK, NRL, NRM, NRN1, NRN1L, NRP1, NRP2, NRROS, NRSN1, NRSN2, NRSN2-AS1, NRTN, NRXN1, NRXN1-DT, NRXN2, NRXN3, NSA2, NSD1, NSD2, NSD3, NSDHL, NSFL1C, NSG1, NSG2,
NSL1, NSMAF, NSMCE1, NSMCE1-DT, NSMCE2, NSMCE3, NSMCE4A, NSMF, NSRP1, NSRP1P1, NSUN2, NSUN3, NSUN4, NSUN5, NSUN5P1, NSUN6, NSUN7, NT5C, NT5C1A, NT5C1B, NT5C2, NT5C3A, NT5C3AP1, NT5C3B, NT5DC1,
NT5DC2, NT5DC3, NT5DC4, NT5E, NT5M, NTAN1, NTAN1P2, NTAN1P3, NTAQ1, NTF3, NTF4, NTHL1, NTM, NTMT1, NTMT2, NTN1, NTN3, NTN4, NTN5, NTNG1, NTNG2, NTPCR, NTRAS, NTRK1, NTRK2,
NTRK3, NTRK3-AS1, NTS, NTSR1, NTSR2, NUAK1, NUAK2, NUB1, NUBP1, NUBP2, NUBPL, NUCB1, NUCB1-AS1, NUCB2, NUCKS1, NUCLEOLIN, NUDC, NUDCD1, NUDCD2, NUDCD3, NUDT1, NUDT10, NUDT11, NUDT12, NUDT13,
NUDT14, NUDT15, NUDT16, NUDT16-DT, NUDT16L1, NUDT16L2P, NUDT17, NUDT18, NUDT19, NUDT19P4, NUDT19P5, NUDT19P6, NUDT2, NUDT21, NUDT22, NUDT3, NUDT4, NUDT5, NUDT6, NUDT7, NUDT8, NUDT9, NUF2, NUFIP1, NUFIP2,
NUGGC, NUMA1, NUMA1-AS1, NUMBL, NUP107, NUP133, NUP153, NUP155, NUP160, NUP188, NUP205, NUP210, NUP210L, NUP210P1, NUP214, NUP35, NUP37, NUP42, NUP43, NUP50, NUP50-DT, NUP54, NUP58, NUP62, NUP62CL,
NUP85, NUP88, NUP93, NUP93-DT, NUP98, NUPR1, NUPR2, NUS1, NUSAP1, NUTF2, NUTM1, NUTM2A-AS1, NUTM2B-AS1, NVL, NWD1, NWD2, NXF1, NXF3, NXN, NXNL2, NXPE1, NXPE2, NXPE3, NXPH1, NXPH2,
NXPH3, NXPH4, NXT1, NXT2, NYAP1, NYNRIN, NYX, OAF, OARD1, OAS1, OAS2, OAS3, OASL, OASL2P, OAT, OAZ1, OAZ2, OAZ3, OBI1, OBI1-AS1, OBP2A, OBP2B, OBSCN, OBSCN-AS1, OBSL1,
OC90, OCA2, OCEL1, OCIAD1, OCIAD2, OCLN, OCM2, OCRL, OCSTAMP, ODAD1, ODAD2, ODAD3, ODAD4, ODAPH, ODC1, ODF1, ODF2, ODF2-AS1, ODF2L, ODF4, ODR4, OFD1, OFD1P17, OGA, OGDH,
OGDHL, OGFOD1, OGFOD2, OGFOD3, OGFR, OGFR-AS1, OGFRL1, OGG1, OGN, OGT, OIP5, OIP5-AS1, OIT3, OLA1, OLA1P2, OLAH, OLFM1, OLFM2, OLFM3, OLFML1, OLFML2A, OLFML2B, OLFML3, OLIG1, OLIG2,
OLIG3, OLMALINC, OLR1, OMA1, OMD, OMP, ONECUT1, ONECUT2, ONECUT3, OOEP, OOEP-AS1, OPA1, OPA1-AS1, OPA3, OPCML, OPHN1, OPLAH, OPN3, OPN4, OPN5, OPRD1, OPRK1, OPRL1, OPRM1, OPTN,
OR10A5, OR10AA1P, OR10AE3P, OR10AH1P, OR10G7, OR10H1, OR10J4, OR10J6P, OR10N1P, OR10P1, OR10R1P, OR10R3P, OR10T1P, OR10T2, OR10U1P, OR10Y1P, OR11H4, OR13A1, OR13C3, OR13C8, OR13E1P, OR13Z3P, OR14C36, OR1AB1P, OR1F12P,
OR1F2P, OR1H1P, OR1L8, OR1X1P, OR1X5P, OR2AF1P, OR2AQ1P, OR2G1P, OR2G6, OR2I1, OR2J1, OR2L13, OR2L9P, OR2M2, OR2S1P, OR2S2, OR2T32P, OR2T33, OR2T4, OR2V2, OR2W1-AS1, OR3B1P, OR4A18P, OR4A19P, OR4A1P,
OR4B1, OR4C14P, OR4C3, OR4C49P, OR4D5, OR4G3P, OR4K15, OR4K16P, OR4K3, OR4K8P, OR4X1, OR4X2, OR51A10P, OR51A3P, OR51A6P, OR51D1, OR51E1, OR51H2P, OR51N1P, OR51Q1, OR51R1P, OR52A1, OR52B6, OR52H2P, OR52M2P,
OR52N4, OR52P1, OR52P2P, OR52W1, OR55B1P, OR56A5, OR56B3P, OR56B4, OR5A2, OR5AU1, OR5AW1P, OR5AZ1P, OR5B10P, OR5B19P, OR5B21, OR5BS1, OR5H4P, OR5K3, OR5M7P, OR5M9, OR5P1P, OR5P3, OR5P4P, OR6B2, OR6C68,
OR6C74, OR6C75, OR6C76, OR6E1P, OR6J1, OR6P1, OR6R1P, OR6Y1, OR7A5, OR7E14P, OR7E156P, OR7E159P, OR7E47P, OR7K1P, OR8A2P, OR8B10P, OR8B5P, OR8B6P, OR8F1P, OR8G2P, OR8K4P, OR9G1, OR9H1, OR9I1, OR9Q2,
ORAI1, ORAI2, ORAI3, ORC1, ORC2, ORC3, ORC4, ORC5, ORC6, ORMDL1, ORMDL2, ORMDL3, OS9, OSBP, OSBP2, OSBPL10, OSBPL10-AS1, OSBPL11, OSBPL1A, OSBPL3, OSBPL5, OSBPL6, OSBPL7, OSBPL8, OSBPL9,
OSBPL9P1, OSCAR, OSCP1, OSER1, OSER1-DT, OSGEP, OSGEPL1, OSGEPL1-AS1, OSGIN1, OSGIN2, OSM, OSMR, OSR1, OSR2, OST4, OSTC, OSTF1, OSTM1, OTOF, OTOG, OTOGL, OTOL1, OTOP1, OTOP1P1, OTOP2,
OTOP3, OTOS, OTP, OTUB1, OTUB2, OTUD1, OTUD3, OTUD4, OTUD5, OTUD6B, OTUD6B-AS1, OTUD7A, OTUD7B, OTULIN, OTULIN-DT, OTULINL, OTX1, OTX2, OTX2-AS1, OTX2P2, OVCA2, OVCH1, OVGP1, OVOL1, OVOL1-AS1,
OVOL2, OVOL3, OVOS2P, OXA1L, OXA1L-DT, OXCT1, OXCT2, OXER1, OXGR1, OXLD1, OXNAD1, OXR1, OXSM, OXSR1, OXT, OXTR, P2RX1, P2RX2, P2RX3, P2RX4, P2RX5, P2RX5-TAX1BP3, P2RX6, P2RX7, P2RY1,
P2RY10, P2RY11, P2RY12, P2RY13, P2RY14, P2RY2, P2RY6, P2RY8, P3H1, P3H2, P3H2-AS1, P3H3, P3H4, P3R3URF, P3R3URF-PIK3R3, P4HA1, P4HA2, P4HA2-AS1, P4HA3, P4HA3-AS1, P4HB, P4HTM, PA2G4, PAAF1, PABIR1,
PABIR2, PABIR3, PABPC1, PABPC1L, PABPC4, PABPC4L, PABPC5, PABPC5-AS1, PABPN1, PACC1, PACRG, PACRG-AS1, PACRG-AS3, PACRGL, PACS1, PACS2, PACSIN1, PACSIN2, PACSIN3, PADI1, PADI2, PADI3, PADI4, PADI6, PAEP,
PAF1, PAFAH1B1, PAFAH1B2, PAFAH1B2P2, PAFAH1B3, PAFAH2, PAG1, PAGE2, PAGE3, PAGE4P1, PAGE5, PAGR1, PAH, PAICS, PAIP1, PAIP2, PAIP2B, PAK1, PAK1IP1, PAK2, PAK3, PAK4, PAK5, PAK6-AS1, PALB2,
PALD1, PALLD, PALM, PALM2, PALM2AKAP2, PALM3, PALMD, PALS1, PALS2, PAM, PAM16, PAMR1, PAN2, PAN3, PANDAR, PANK1, PANK1-AS1, PANK2, PANK3, PANK3P1, PANK4, PANO1, PANX1, PANX2, PAOX,
PAPLN, PAPOLA, PAPOLB, PAPOLG, PAPSS1, PAPSS2, PAQR3, PAQR4, PAQR5, PAQR5-DT, PAQR6, PAQR7, PAQR8, PAQR9, PAQR9-AS1, PARAIL, PARD3, PARD3B, PARD6A, PARD6B, PARD6G, PARD6G-AS1, PARG, PARGP1, PARK7,
PARL, PARLP1, PARLP2, PARM1, PARN, PARP1, PARP10, PARP11, PARP11-AS1, PARP12, PARP14, PARP15, PARP16, PARP2, PARP3, PARP4, PARP4P3, PARP6, PARP8, PARP9, PARPBP, PARS2, PARVA, PARVB, PARVG,
PASD1, PASK, PATE1, PATE2, PATJ, PATL1, PATL1-DT, PATL2, PATZ1, PAWR, PAWRP1, PAX1, PAX2, PAX3, PAX5, PAX6, PAX7, PAX8, PAX8-AS1, PAX9, PAXBP1, PAXBP1-AS1, PAXIP1, PAXIP1-DT, PBDC1,
PBK, PBLD, PBRM1, PBX1, PBX1-AS1, PBX2, PBX3, PBX4, PBXIP1, PC, PCARE, PCAT18, PCAT5, PCAT7, PCBD1, PCBD2, PCBP1, PCBP1-AS1, PCBP2, PCBP3, PCBP4, PCCA, PCCB, PCDH1, PCDH10,
PCDH10-DT, PCDH12, PCDH15, PCDH17, PCDH18, PCDH19, PCDH20, PCDH7, PCDH8, PCDH9, PCDH9-AS2, PCDHA1, PCDHA10, PCDHA11, PCDHA12, PCDHA13, PCDHA2, PCDHA3, PCDHA5, PCDHA7, PCDHAC1, PCDHB1, PCDHB1-AS1, PCDHB13, PCDHB14,
PCDHB18P, PCDHB2, PCDHB3, PCDHB8, PCDHB9, PCDHGA10, PCDHGA11, PCDHGA12, PCDHGA8, PCDHGB2, PCDHGB4, PCDHGB5, PCDHGB6, PCDHGB7, PCDHGC3, PCDHGC4, PCED1A, PCED1B, PCED1B-AS1, PCED1CP, PCF11, PCGF1, PCGF2, PCGF3, PCGF3-AS1,
PCGF5, PCGF6, PCID2, PCIF1, PCK1, PCK2, PCLAF, PCLO, PCM1, PCMT1, PCMTD1, PCMTD2, PCNA, PCNP, PCNPP2, PCNT, PCNX1, PCNX2, PCNX3, PCNX4, PCNX4-DT, PCOLCE, PCOLCE-AS1, PCOLCE2, PCOTH,
PCP2, PCP4, PCP4L1, PCSK1, PCSK1N, PCSK2, PCSK4, PCSK5, PCSK6, PCSK6-AS1, PCSK7, PCSK9, PCTP, PCYOX1, PCYOX1L, PCYT1A, PCYT1B, PCYT2, PDAP1, PDC, PDC-AS1, PDCD1, PDCD10, PDCD11, PDCD1LG2,
PDCD2, PDCD2L, PDCD2P1, PDCD4, PDCD5, PDCD6, PDCD6IP, PDCD6IPP2, PDCD7, PDCL, PDCL2, PDCL3, PDE11A, PDE1A, PDE1B, PDE1C, PDE2A, PDE2A-AS1, PDE3A, PDE3B, PDE4A, PDE4B, PDE4C, PDE4D, PDE4D-AS1,
PDE4DIP, PDE4DIPP6, PDE5A, PDE6B, PDE6D, PDE6G, PDE7A, PDE7B, PDE7B-AS1, PDE8A, PDE8B, PDE9A, PDF, PDGFA, PDGFA-DT, PDGFB, PDGFC, PDGFD, PDGFRA, PDGFRB, PDGFRL, PDHA1, PDHA2, PDHB, PDHX,
PDIA2, PDIA3, PDIA4, PDIA5, PDIA6, PDIK1L, PDK1, PDK1P1, PDK2, PDK3, PDK4, PDLIM1, PDLIM2, PDLIM3, PDLIM4, PDLIM5, PDLIM7, PDP1, PDP2, PDPK1, PDPN, PDPR, PDPR2P, PDRG1, PDS5A,
PDS5B, PDSS1, PDSS2, PDX1, PDXDC1, PDXDC2P, PDXDC2P-NPIPB14P, PDXK, PDXP, PDXP-DT, PDYN, PDYN-AS1, PDZD11, PDZD2, PDZD4, PDZD7, PDZD8, PDZD9, PDZK1, PDZK1IP1, PDZPH1P, PDZRN3, PDZRN4, PEA15, PEAK1,
PEAK3, PEAR1, PEBP1, PEBP4, PEBP4-AS1, PECAM1, PECR, PEDS1, PEDS1-UBE2V1, PEF1, PEG10, PEG13, PEG3, PELATON, PELI1, PELI2, PELI3, PELO, PELO-AS1, PELP1, PELP1-DT, PEMT, PENK, PENK-AS1, PEPD,
PER1, PER2, PER3, PERM1, PERP, PES1, PES1P1, PET100, PET117, PEX1, PEX10, PEX11A, PEX11B, PEX11G, PEX12, PEX13, PEX14, PEX16, PEX19, PEX2, PEX26, PEX3, PEX39, PEX5, PEX5L,
PEX6, PEX7, PFAS, PFDN1, PFDN2, PFDN4, PFDN4P3, PFDN5, PFDN6, PFKFB1, PFKFB2, PFKFB3, PFKFB3-AS1, PFKFB4, PFKL, PFKM, PFKP, PFKP-DT, PFN1, PFN2, PFN3, PFN4, PFPLP, PGA3, PGAM1,
PGAM1P1, PGAM1P11, PGAM1P13, PGAM1P5, PGAM2, PGAM4, PGAM4P2, PGAM5, PGAP1, PGAP2, PGAP3, PGAP4, PGAP6, PGBD1, PGBD2, PGBD4, PGBD5, PGBDF, PGCKA1, PGD, PGF, PGGHG, PGGT1B, PGK1, PGLS,
PGLS-DT, PGLYRP1, PGLYRP2, PGLYRP3, PGLYRP4, PGM1, PGM2, PGM2L1, PGM3, PGM5, PGM5P2, PGM5P3-AS1, PGP, PGPEP1, PGPEP1L, PGR, PGRMC1, PGRMC2, PGS1, PHACTR1, PHACTR2, PHACTR2-AS1, PHACTR2P1, PHACTR3, PHACTR3-AS1,
PHACTR4, PHAF1, PHAX, PHB1, PHB1P17, PHB2, PHC1, PHC2, PHC3, PHETA1, PHETA2, PHEX, PHEX-AS1, PHF1, PHF10, PHF11, PHF12, PHF13, PHF14, PHF19, PHF2, PHF20, PHF20L1, PHF21A, PHF21B,
PHF23, PHF24, PHF3, PHF5A, PHF6, PHF7, PHF8, PHGDH, PHGR1, PHIP, PHKA1, PHKA2, PHKB, PHKG1, PHKG1P3, PHKG2, PHLDA1, PHLDA2, PHLDA3, PHLDB1, PHLDB2, PHLDB3, PHLPP1, PHLPP2, PHOSPHO1,
PHOSPHO2, PHOX2A, PHPT1, PHRF1, PHTF1, PHTF2, PHYH, PHYHD1, PHYHIP, PHYHIPL, PHYKPL, PI15, PI16, PI4K2A, PI4K2B, PI4KA, PI4KAP1, PI4KAP2, PI4KB, PIANP, PIAS1, PIAS2, PIAS3, PIAS4, PIBF1,
PICALM, PICART1, PICK1, PICSAR, PID1, PIDD1, PIERCE1, PIERCE2, PIEZO1, PIEZO1-AS1, PIEZO2, PIF1, PIGA, PIGB, PIGBOS1, PIGC, PIGF, PIGG, PIGH, PIGK, PIGL, PIGM, PIGN, PIGO, PIGO-AS1,
PIGP, PIGQ, PIGR, PIGS, PIGT, PIGU, PIGUP1, PIGV, PIGW, PIGX, PIGZ, PIH1D1, PIH1D2, PIK3AP1, PIK3C2A, PIK3C2B, PIK3C3, PIK3CA, PIK3CA-DT, PIK3CB, PIK3CD, PIK3CD-AS1, PIK3CD-AS2, PIK3CG, PIK3IP1,
PIK3R1, PIK3R2, PIK3R3, PIK3R4, PIK3R5, PIK3R5-DT, PIK3R6, PIKFYVE, PILRA, PILRB, PIM1, PIM2, PIM3, PIMREG, PIN1, PIN1-DT, PIN1P1, PIN4, PINK1, PINK1-AS, PINLYP, PINX1, PIP4K2A, PIP4K2B, PIP4K2C,
PIP4P1, PIP4P2, PIP5K1A, PIP5K1B, PIP5K1C, PIP5KL1, PIPOX, PIPSL, PIR, PIRAT1, PISD, PISRT1, PITHD1, PITPNA, PITPNA-AS1, PITPNB, PITPNC1, PITPNM1, PITPNM2, PITPNM2-AS1, PITPNM3, PITRM1, PITRM1-AS1, PITX1, PITX1-AS1,
PITX2, PITX3, PIWIL1, PIWIL2, PIWIL3, PIWIL4, PIWIL4-AS1, PJA1, PJA2, PJVK, PKD1, PKD1-AS1, PKD1L1, PKD1L2, PKD1L3, PKD1P4, PKD1P6, PKD2, PKD2L1, PKD2L2, PKDCC, PKDREJ, PKHD1L1, PKIA, PKIA-AS1,
PKIB, PKIG, PKLR, PKM, PKMYT1, PKN1, PKN2, PKN2-AS1, PKN3, PKNOX1, PKNOX2, PKNOX2-DT, PKP1, PKP2, PKP3, PKP4, PKP4-AS1, PLA1A, PLA2G10P1, PLA2G12A, PLA2G12B, PLA2G15, PLA2G1B, PLA2G2C, PLA2G2D,
PLA2G2F, PLA2G4A, PLA2G4B, PLA2G4C, PLA2G4D, PLA2G4E-AS1, PLA2G4F, PLA2G6, PLA2G7, PLA2R1, PLAA, PLAAT1, PLAAT2, PLAAT3, PLAAT4, PLAAT5, PLAC1, PLAC8, PLAC8L1, PLAC9, PLAC9P1, PLAG1, PLAGL1, PLAGL2, PLAT,
PLAU, PLAUR, PLB1, PLBD1, PLBD1-AS1, PLBD2, PLCB2, PLCB3, PLCB4, PLCD1, PLCD3, PLCD4, PLCE1, PLCE1-AS1, PLCE1-AS2, PLCG1, PLCG1-AS1, PLCH1, PLCH2, PLCL1, PLCL2, PLCXD1, PLCXD2, PLCXD3, PLCZ1,
PLD1, PLD2, PLD3, PLD4, PLD6, PLEC, PLEK, PLEK2, PLEKHA1, PLEKHA2, PLEKHA3, PLEKHA4, PLEKHA5, PLEKHA6, PLEKHA7, PLEKHA8, PLEKHA8P1, PLEKHB1, PLEKHB2, PLEKHD1, PLEKHF1, PLEKHF2, PLEKHG1, PLEKHG2, PLEKHG3,
PLEKHG4, PLEKHG4B, PLEKHG5, PLEKHG6, PLEKHG7, PLEKHH1, PLEKHH2, PLEKHH3, PLEKHJ1, PLEKHM1, PLEKHM1P1, PLEKHM2, PLEKHM3, PLEKHN1, PLEKHO1, PLEKHO2, PLEKHS1, PLGRKT, PLIN1, PLIN2, PLIN3, PLIN4, PLIN5, PLK1, PLK2,
PLK3, PLK4, PLK5, PLLP, PLOD1, PLOD2, PLOD3, PLP1, PLP2, PLPBP, PLPP1, PLPP2, PLPP3, PLPP4, PLPP5, PLPP6, PLPP7, PLPPR1, PLPPR2, PLPPR3, PLPPR4, PLPPR5, PLRG1, PLS1, PLS3,
PLS3-AS1, PLSCR1, PLSCR2, PLSCR3, PLSCR4, PLTP, PLVAP, PLXDC1, PLXDC2, PLXNA1, PLXNA2, PLXNA3, PLXNA4, PLXNB1, PLXNB2, PLXNB3, PLXNC1, PLXNC1-AS1, PLXND1, PM20D1, PM20D2, PMAIP1, PMCH, PMEL, PMEPA1,
PMF1, PMF1-BGLAP, PMFBP1, PML, PMM1, PMP22, PMPCA, PMPCB, PMS1, PMS2, PMS2CL, PMS2P3, PMS2P4, PMS2P7, PMVK, PNCK, PNISR, PNKD, PNKP, PNLDC1, PNLIPRP1, PNLIPRP2, PNLIPRP3, PNMA1, PNMA2,
PNMA5, PNMA8A, PNMA8B, PNMA8C, PNMT, PNN, PNN-AS1, PNO1, PNOC, PNP, PNPLA1, PNPLA2, PNPLA3, PNPLA4, PNPLA5, PNPLA6, PNPLA7, PNPLA8, PNPO, PNPT1, PNRC1, PNRC1-DT, PNRC2, POC1A, POC1B-GALNT4,
POC5, PODN, PODNL1, PODXL, PODXL2, POF1B, POFUT1, POFUT2, POFUT3, POFUT4, POGK, POGLUT1, POGLUT2, POGLUT3, POGZ, POLA1, POLA2, POLB, POLD1, POLD2, POLD3, POLD4, POLDIP2, POLDIP3, POLE,
POLE2, POLE3, POLE4, POLE4P1, POLG, POLG-DT, POLG2, POLH, POLI, POLK, POLL, POLM, POLN, POLQ, POLR1A, POLR1B, POLR1C, POLR1E, POLR1F, POLR1G, POLR1H, POLR1HASP, POLR2B, POLR2C, POLR2D,
POLR2DP2, POLR2E, POLR2F, POLR2F-AS1, POLR2G, POLR2H, POLR2I, POLR2J, POLR2J2, POLR2J2-UPK3BL1, POLR2J3-UPK3BL2, POLR2J4, POLR2K, POLR2L, POLR2LP1, POLR2M, POLR3A, POLR3B, POLR3C, POLR3D, POLR3DP1, POLR3E, POLR3F, POLR3G, POLR3GL,
POLR3H, POLR3K, POLRMT, POLRMTP1, POLRMTP2, POM121, POM121C, POM121L12, POM121L13P, POM121L2, POM121L3P, POM121L9P, POMC, POMGNT1, POMGNT2, POMK, POMP, POMT1, POMT2, POMZP3, PON1, PON2, PON3, POP1, POP4,
POP5, POP7, POPDC1, POPDC1-AS1, POPDC2, POPDC3, POR, PORCN, PORCN-DT, POT1, POTEA, POTEG, POTEH, POU2AF1, POU2AF3, POU2F1, POU2F2, POU2F3, POU3F1, POU3F2, POU3F3, POU4F1, POU4F2, POU4F3, POU5F1,
POU5F1P6, POU6F1, POU6F2, POU6F2-AS1, PP2D1, PPA1, PPA2, PPAN, PPAN-P2RY11, PPARA, PPARD, PPARG, PPARGC1A, PPARGC1B, PPAT, PPATP1, PPBP, PPBPP1, PPBPP2, PPCDC, PPCS, PPDPF, PPDPFL, PPEF1, PPEF2,
PPFIA1, PPFIA1P1, PPFIA2, PPFIA2-AS1, PPFIA3, PPFIA4, PPFIBP1, PPFIBP2, PPHLN1, PPIA, PPIAP27, PPIAP46, PPIAP49, PPIAP51, PPIAP56, PPIAP63, PPIAP64, PPIAP68, PPIAP75, PPIAP76, PPIAP81, PPIAP93, PPIB, PPIC, PPID,
PPIE, PPIEL, PPIF, PPIG, PPIH, PPIL1, PPIL2, PPIL3, PPIL4, PPIL6, PPIP5K2, PPL, PPM1A, PPM1B, PPM1D, PPM1E, PPM1F, PPM1G, PPM1H, PPM1J, PPM1K, PPM1K-DT, PPM1L, PPM1M, PPM1N,
PPME1, PPOX, PPP1CA, PPP1CB, PPP1CC, PPP1R10, PPP1R11, PPP1R12A, PPP1R12A-AS1, PPP1R12B, PPP1R12C, PPP1R13B, PPP1R13B-DT, PPP1R13L, PPP1R14A, PPP1R14B, PPP1R14B-AS1, PPP1R14C, PPP1R15A, PPP1R15B, PPP1R16A, PPP1R16B, PPP1R18, PPP1R1A, PPP1R1AP1,
PPP1R1B, PPP1R1C, PPP1R2, PPP1R21, PPP1R26, PPP1R26-AS1, PPP1R27, PPP1R2B, PPP1R2C, PPP1R35, PPP1R35-AS1, PPP1R36, PPP1R37, PPP1R3A, PPP1R3B, PPP1R3C, PPP1R3D, PPP1R3E, PPP1R3F, PPP1R3G, PPP1R42, PPP1R7, PPP1R8, PPP1R9A, PPP1R9B

Factor: RUNX1 (RUNX family transcription factor 1)
